Disease: Kallmann Syndrome 1
Species: Homo sapiens
Database: DisGeNET, all sources
UMLS: C1563719
Class: Disease or Syndrome

Score 0.3 or more (6):
- ANOS1 (anosmin 1)
- FGFR1 (fibroblast growth factor receptor 1)
- FGF8 (fibroblast growth factor 8)
- CHD7 (chromodomain helicase DNA binding protein 7)
- PROK2 (prokineticin 2)
- PROKR2 (prokineticin receptor 2)

Score 0.1 to 0.3 (2):
- GNRHR (gonadotropin releasing hormone receptor)
- UBA6-DT (UBA6 divergent transcript)

Score below 0.1, mostly text-mined (4):
MS4A1 ICAM1 EZR KRT20
